# Cercopithecine betaherpesvirus 5 chemokine vCXCL7 (gene: UL146D)

Organism: Homo sapiens
Source: Enrichr library Virus-Host PPI P-HIPSTer 2020
Set type: human proteins that interact, or are predicted to interact, with a virus or viral protein
Resource: http://phipster.org/

Genes (58):
- ARHGEF11 (Rho guanine nucleotide exchange factor 11)
- ARHGEF4 (Rho guanine nucleotide exchange factor 4)
- ARRB2 (arrestin beta 2)
- B2M (beta-2-microglobulin)
- BAG3 (BAG cochaperone 3)
- CBX8 (chromobox 8)
- CCL1 (C-C motif chemokine ligand 1)
- CCL14 (C-C motif chemokine ligand 14)
- CCL15 (C-C motif chemokine ligand 15)
- CCL16 (C-C motif chemokine ligand 16)
- CCL23 (C-C motif chemokine ligand 23)
- CCL24 (C-C motif chemokine ligand 24)
- CCL4L1 (C-C motif chemokine ligand 4 like 1)
- CCL5 (C-C motif chemokine ligand 5)
- CCL7 (C-C motif chemokine ligand 7)
- CCL8 (C-C motif chemokine ligand 8)
- CD8A (CD8 subunit alpha)
- DAAM1 (dishevelled associated activator of morphogenesis 1)
- DIAPH1 (diaphanous related formin 1)
- DIDO1 (death inducer-obliterator 1)
- DTX3 (deltex E3 ubiquitin ligase 3)
- ENAH (ENAH actin regulator)
- EP300 (EP300 lysine acetyltransferase)
- ESR1 (estrogen receptor 1)
- EVL (Enah/Vasp-like)
- EZR (ezrin)
- FASLG (Fas ligand)
- FBXO11 (F-box protein 11)
- FMNL1 (formin like 1)
- FN1 (fibronectin 1)
- GRB2 (growth factor receptor bound protein 2)
- GSK3B (glycogen synthase kinase 3 beta)
- KDM6B (lysine demethylase 6B)
- KIR3DS1 (killer cell immunoglobulin like receptor, three Ig domains and short cytoplasmic tail 1)
- LILRB1 (leukocyte immunoglobulin like receptor B1)
- LILRB2 (leukocyte immunoglobulin like receptor B2)
- MDM2 (MDM2 proto-oncogene)
- MEX3C (mex-3 RNA binding family member C)
- MSN (moesin)
- NF2 (NF2, moesin-ezrin-radixin like (MERLIN) tumor suppressor)
- NFATC4 (nuclear factor of activated T cells 4)
- NPM1 (nucleophosmin 1)
- PDE4D (phosphodiesterase 4D)
- PF4V1 (platelet factor 4 variant 1)
- PFAS (phosphoribosylformylglycinamidine synthase)
- RAD23B (RAD23 nucleotide excision repair protein B)
- SRC (SRC proto-oncogene, non-receptor tyrosine kinase)
- SRPK2 (SRSF protein kinase 2)
- STAT3 (signal transducer and activator of transcription 3)
- TP53 (tumor protein p53)
- TUBA1A (tubulin alpha 1a)
- TUBA1B (tubulin alpha 1b)
- UBC (ubiquitin C)
- VARS1 (valyl-tRNA synthetase 1)
- VCAM1 (vascular cell adhesion molecule 1)
- WASF1 (WASP family member 1)
- XCL2 (X-C motif chemokine ligand 2)
- YLPM1 (YLP motif containing 1)
